immunodeficiency 112
Homo sapiens, Rat Genome Database disease ontology annotations

A T cell, B cell, and NK cell deficiency that is characterized by variable manifestations beginning in early childhood and that has material basis in homozygous mutation in the MAP3K14 gene on chromosome 17q21.

Identifier: DOID:0061079
Synonyms: IMD112
Parent terms: is a autosomal recessive disease; is a T cell, B cell, and NK cell deficiency
Evidence codes: IAGP association of genotype and phenotype

Genes annotated directly (1):
- MAP3K14 (mitogen-activated protein kinase kinase kinase 14): IAGP from ClinVar; IAGP from OMIM; IAGP from ClinVar PMID:25741868; 1 more
